Organism: Homo sapiens
Source: Harmonizome
Protein domains predicted for gene products based on sequence similarity to known domain signatures

DNA mismatch repair protein Mlh1/HexB: MLH1
Coproporphyrinogen III oxidase, oxygen-independent related: RSAD1
Suppressor of white apricot N-terminal domain: CLASRP, SFSWAP
Axin interactor dorsalization-associated protein, C-terminal domain: AIDA
Transcription initiation factor IIA, gamma subunit: GTF2A2
Cyclin-dependent kinase inhibitor 1C: CDKN1C
Chibby family: CBY1, CBY3, CBY2
Ribosomal protein L35A: RPL35A
Plenty of SH3 domains protein 2: SH3RF3
Bone sialoprotein II: IBSP
Tetrahydrofolate dehydrogenase/cyclohydrolase, NAD(P)-binding domain: MTHFD1, MTHFD1L, MTHFD2, MTHFD2L
Retinol binding protein/Purpurin: RBP4
XPC-binding domain: RAD23A, RAD23B
Calcium release-activated calcium channel protein: ORAI1, ORAI2, ORAI3
Gametocyte-specific factor 1, vertebrate: GTSF1
Chitinase-3-like protein 1: CHI3L1
Pyrimidine-nucleoside phosphorylase, bacterial/eukaryotic: TYMP
Protein of unknown function DUF4636: SSMEM1
Rubisco LSMT, substrate-binding domain: SETD3, SETD4, SETD6
Glucocorticoid receptor: NR3C1
26S proteasome regulatory complex, non-ATPase subcomplex, Rpn2/Psmd1 subunit: PSMD1
Protein phosphatase 1 regulatory subunit 3B/C/D, Metazoa: PPP1R3B, PPP1R3C, PPP1R3D
Protein phosphatase 1 regulatory subunit 26: PPP1R26
26S proteasome non-ATPase regulatory subunit 5: PSMD5
26S proteasome regulatory complex, non-ATPase subcomplex, Rpn1 subunit: PSMD2
Protein phosphatase 4 core regulatory subunit R2: PPP4R2
Sterol regulatory element-binding protein cleavage-activating protein: SCAP
Myelin gene regulatory factor C-terminal domain 1: MYRF
Epithelial membrane protein EMP-1: EMP1
Adenylate cyclase, conserved domain: ADCY2, ADCY4, ADCY5, ADCY6, ADCY7, ADCY8

Collection: InterPro Predicted Protein Domain Annotations
